# amelogenesis (GO:0097186)

Organism: Homo sapiens
Source: miEAA, GO Annotations indirect mature

microRNAs (185):
hsa-miR-556-5p hsa-miR-339-5p hsa-miR-510-5p hsa-miR-661 hsa-miR-4525 hsa-miR-616-5p hsa-miR-1292-3p hsa-miR-548at-3p hsa-miR-5703 hsa-miR-5189-5p hsa-miR-4733-5p hsa-miR-4433a-3p hsa-miR-3622b-5p hsa-miR-486-3p hsa-miR-6746-5p hsa-miR-625-5p hsa-miR-4662b hsa-miR-4768-3p hsa-miR-6499-3p hsa-miR-4665-5p hsa-miR-6852-5p hsa-miR-217-5p hsa-miR-4688 hsa-miR-3664-3p hsa-miR-6720-3p
hsa-miR-3166 hsa-miR-4316 hsa-miR-140-3p hsa-miR-449b-5p hsa-miR-509-3p hsa-miR-455-3p hsa-miR-6743-5p hsa-miR-759 hsa-miR-548t-3p hsa-miR-6512-3p hsa-miR-6835-3p hsa-miR-4647 hsa-miR-939-3p hsa-miR-4683 hsa-miR-3150b-3p hsa-miR-1264 hsa-miR-7703 hsa-miR-5704 hsa-miR-8087 hsa-miR-7157-5p hsa-miR-4509 hsa-miR-494-3p hsa-miR-1270 hsa-miR-7109-5p hsa-miR-3188
hsa-miR-4722-5p hsa-miR-6836-5p hsa-miR-4793-3p hsa-miR-6776-3p hsa-miR-371b-5p hsa-miR-658 hsa-miR-16-5p hsa-miR-4492 hsa-miR-15a-5p hsa-miR-612 hsa-miR-18b-3p hsa-miR-433-3p hsa-miR-144-3p hsa-miR-4516 hsa-miR-371a-5p hsa-miR-1295b-3p hsa-miR-548as-3p hsa-miR-194-3p hsa-miR-34c-5p hsa-miR-1205 hsa-miR-4447 hsa-miR-509-5p hsa-miR-4797-5p hsa-miR-510-3p hsa-miR-6132
hsa-miR-4310 hsa-miR-223-3p hsa-miR-449a hsa-miR-192-5p hsa-miR-4717-5p hsa-miR-7111-5p hsa-miR-3613-3p hsa-miR-6825-5p hsa-miR-5001-5p hsa-miR-377-5p hsa-miR-15b-5p hsa-miR-5690 hsa-miR-145-5p hsa-miR-4695-5p hsa-miR-1324 hsa-miR-593-5p hsa-miR-561-5p hsa-miR-10b-5p hsa-miR-2467-5p hsa-miR-488-5p hsa-miR-1275 hsa-miR-6828-5p hsa-miR-3914 hsa-miR-1909-3p hsa-miR-1285-3p
hsa-miR-7977 hsa-miR-4472 hsa-miR-4302 hsa-miR-6884-5p hsa-miR-5010-5p hsa-miR-6516-5p hsa-miR-183-5p hsa-miR-15a-3p hsa-miR-6830-5p hsa-miR-6715a-3p hsa-miR-5698 hsa-miR-7106-5p hsa-miR-484 hsa-miR-4498 hsa-miR-4426 hsa-miR-2114-5p hsa-miR-6801-5p hsa-miR-3975 hsa-miR-4323 hsa-miR-101-3p hsa-miR-637 hsa-miR-509-3-5p hsa-miR-873-5p hsa-miR-6849-3p hsa-miR-620
hsa-miR-132-3p hsa-miR-944 hsa-miR-20b-3p hsa-miR-485-5p hsa-miR-6086 hsa-miR-4434 hsa-miR-3187-5p hsa-miR-6851-3p hsa-miR-3691-3p hsa-miR-1247-3p hsa-miR-4421 hsa-miR-766-3p hsa-miR-215-5p hsa-miR-5699-3p hsa-miR-148a-3p hsa-miR-330-3p hsa-miR-4784 hsa-miR-5197-5p hsa-miR-6089 hsa-miR-6807-3p hsa-miR-195-5p hsa-miR-6807-5p hsa-miR-10a-5p hsa-miR-27b-5p hsa-miR-6893-5p
hsa-miR-508-5p hsa-miR-6722-3p hsa-miR-4668-5p hsa-miR-6860 hsa-miR-373-5p hsa-miR-665 hsa-miR-1253 hsa-miR-4418 hsa-miR-1296-3p hsa-miR-765 hsa-miR-548ap-3p hsa-miR-762 hsa-miR-335-5p hsa-miR-372-5p hsa-miR-5586-3p hsa-miR-1827 hsa-miR-940 hsa-miR-4649-3p hsa-miR-4252 hsa-miR-548aa hsa-miR-320a-3p hsa-miR-196a-3p hsa-miR-548ay-3p hsa-miR-34a-5p hsa-miR-6870-5p
hsa-miR-92a-3p hsa-miR-6771-5p hsa-miR-5588-3p hsa-miR-5008-5p hsa-miR-6720-5p hsa-miR-6808-5p hsa-miR-4723-5p hsa-miR-3926 hsa-miR-615-3p hsa-miR-4758-3p
